Organism: Homo sapiens
Source: CellMarker 2.0
Tissue: Bone marrow
Condition: normal

Marker genes (6):
- CCR2 (C-C motif chemokine receptor 2): review (PMID 33024284)
- CD27 (CD27 molecule): review (PMID 33024284)
- CEACAM21 (CEA cell adhesion molecule 21): review (PMID 33024284)
- CR2 (complement C3d receptor 2): reported as CD21; review (PMID 33024284)
- Fc-receptor-like proteins: review (PMID 33024284)
- TLRs: review (PMID 33024284)

Cell type: Memory B cell, Bone marrow
Cell Ontology: CL:0000787
Papers: Transcriptional regulation of memory B cell differentiation. Nature reviews. Immunology 2020 (PMID 33024284)
